Organism: Xenopus laevis
Source: Alliance of Genome Resources disease annotations
Evidence codes: IEA electronic annotation

Associated genes (2):
- lztr1.L (leucine zipper like post translational regulator 1 L homeolog): implicated via orthology, IEA based on LZTR1 (Hsa)
- lztr1.S (leucine zipper like post translational regulator 1 S homeolog): implicated via orthology, IEA based on LZTR1 (Hsa)

Disease: Noonan syndrome 2
A Noonan syndrome characterized by hypertrophic obstructive cardiomyopathy and that has material basis in homozygous or compound heterozygous mutation in the LZTR1 gene on chromosome 22q11.
Identifier: DOID:0060580
Synonyms: NS2
Parent terms: is a autosomal recessive disease; is a Noonan syndrome
